Compound: CHEMBL1081262
Species: Homo sapiens
Database: Probes & Drugs

Targets (6):
- AMPC: biochemical pActivity 6.1
- VCP (valosin containing protein): biochemical pActivity 6.96; cellular pActivity 7.05
- MAPT (microtubule associated protein tau): biochemical pActivity 4.88
- ALDH1A1 (aldehyde dehydrogenase 1 family member A1): biochemical pActivity 4.4
- KMT2A (lysine methyltransferase 2A): biochemical pActivity 5.0
- MEN1 (menin 1): biochemical pActivity 5.0
